# neurotrophin TRKB receptor binding

Organism: Rattus norvegicus
Source: Gene Ontology annotations
Aspect: molecular function
Evidence codes: IDA direct assay; ISO sequence orthology

Binding to a neurotrophin TRKB receptor.

Genes annotated directly (2):
- Bdnf (brain-derived neurotrophic factor): enables, IDA PMID:1889806
- Efna5 (ephrin A5): enables, ISO

Identifier: GO:0005169
Parent terms: is a neurotrophin TRK receptor binding
